ZNF571 (zinc finger protein 571)
Homo sapiens, ChEA3 tissue library, urinary

Content: genes co-expressed with the factor in samples of this tissue

Co-expressed genes (300):
HLA-L, IGFL4, ZNF585A, DYNAP, TEX9, CTD-2311M21.2, ANKRD20A19P, FAM47E, RP11-453N18.1, RP11-9J18.1, UTS2B, TPM3P9, ZNF493, ZNF519, CTD-2554C21.2, ZNF37A, TIGD1, RP5-1063M23.3, TPH2, PRDM7, POU5F2, RP11-484L7.2, DDHD1, LCN15, TTC34,
SHC4, RP11-1023L17.1, ABCA9, AKR1B15, LINC00680, AMN1, PGBD2, CHRM5, WHAMMP3, B4GALNT2, CYB5R4, ZNF780A, ERVW-1, FBXO24, ZNF480, CCDC30, RP11-646I6.3, RP11-455G16.1, PUS7L, ALPK1, ESR2, ALG11, AL023806.1, SLFN12L, NXNL2,
AC000367.1, INTU, PFN1P2, PATE4, SPATA6L, ZNF280D, EFCAB3, CCDC83, ZNF611, ANKRD20A3P, FGF13, RP1-76C18.1, TMC2, NEGR1, LCLAT1, INO80C, ZNF141, CFAP69, FRK, AC073333.1, TECRL, LHFPL5, EFCAB6, SETMAR, EFHC1,
RPL3L, CCDC125, CCDC169, GSTO2, NOPCHAP1, FAM228B, GCSAML, ZNF670-ZNF695, UNC80, TRAPPC3L, POLR1HASP, ZDHHC15, C4BPB, STK33, APOL4, RP11-504P24.3, ASTN2, RP11-124L9.2, GADL1, AC008072.1, ADAM32, RP11-15J10.8, MTRFR, CYP46A1, SERPINA10,
FCRL3, SNX18P3, TESPA1, KIAA1328, CECR7, OLA1P3, RPAP2, ATP9B, FAM227B, KCNV1, CCDC144A, ZNF470, HTRA4, PDE6A, MCPH1, ZSCAN30, EPPIN, ZNF471, POFUT3, ZNF562, ZC3H11D, ACSF3, KYNU, ZNF37BP, VNN3P,
SULT1C5P, C12orf76, ADGB, POC1B, SLC22A25, FAM241A, AC009060.1, SKINT1L, ZNF44, BAZ2B, MTHFD2L, KIAA2012, CCDC90B, ZNF717, CCDC122, SHISA9, TCAF2, CATSPERB, RP11-536C10.3, DTWD1, ADAMTSL3, SPATA17, RP11-47I22.4, RPL23AP82, NPAP1,
MIPOL1, KLRD1, KPNA5, CYB5R5, ZNF736, FBXO15, CAPS2, HSPBAP1, GALR1, RDH16, RP11-749H20.3, ODF2L, AP002962.1, ZNF564, ACOT11, KATNAL2, EFCAB5, CFL1P1, GOLGA2P5, SPTLC3, REDIC1, FNTA, LIMD1, C8orf34, CFAP92,
ZFP14, ZNF788P, SZT2, AC004076.7, RP11-619A10.1, LINS1, SCART1, STK31, ZNF200, ZNF225, GLB1L3, FSIP2, DLEU1, ATXN3, EML6, AL136097.1, BMS1P17, NAPG, WHAMMP2, SRD5A1, TTC6, CA5B, GVQW1, TTC7B, EPS15P1,
CSMD3, CSPG4P12, IQCF3, TET2, CYP3A5, KCNB1, CDKL5, ASB3, RNASEL, ANKRD20A8P, PRDM5, ARHGAP15, ASB4, ZNF573, HTN3, RGSL1, TRIM4, NBPF9, FPGT-TNNI3K, LINC02898, TMEM212, SULT1B1, PCDHA4, CCDC171, ZNF429,
UGGT2, REL, TPTEP1, SLC38A6, CMSS1, TPRXL, HELB, OR7A5, TBCK, QTMAN, ZNF701, BCAS3, PEAK1, MTERF1, HLA-DQA1, RP11-454F8.2, ZNF224, RP11-726G1.1, ZNF333, ATP10B, POTEC, RP11-203I2.2, ZNF546, CCDC148, ABCC9,
C12orf60, AP000705.8, C5orf63, ZC3H8, DELEC1, NAALADL2, WDPCP, ARHGEF9, FAM186A, AAK1, SFT2D2, NFX1, RP11-308D16.2, ZNF667, RP5-1021I20.4, RPS4XP5, TEX35, CLLU1, MCM9, HTN1, BX004987.1, INSL6, KIAA0825, MYLK3, ZNF426,
TFPI, ZBTB37, ZNF487, MYORG, PTPRVP, RP11-460G11.2, ZNF529, CHP2, PARP15, WTIP, ZSCAN5A, PPP5D1P, METTL8, PIK3C3, FAM135B, AC007326.1, DNAJC10, USP33, TOGARAM2, OPRM1, ZNF790, MOSPD2, MBD5, ERVFRD-1, DIP2C-AS1
